# basal transcription factors

Organism: Homo sapiens
Source: Harmonizome dataset KEGG Pathways
Set type: pathway
Association: protein-pathway associations from curated pathways
Measurement: association by literature curation

Genes (33):
GTF2B, GTF2A2, TAF7L, TAF1L, GTF2E2, GTF2H3, TAF13, TAF10, GTF2E1, TBPL2, TAF4B, TAF5, TAF6, TAF1, TAF12, STON1, GTF2IRD1, GTF2F2, GTF2A1, TBPL1, TAF2, GTF2F1, TAF9, TAF4, GTF2H2,
TAF5L, GTF2A1L, GTF2H1, TAF9B, GTF2H4, GTF2I, TAF6L, TAF7

Link: http://www.genome.jp/kegg/pathway/hsa/hsa03022.html
